# respiratory syncytial virus infectious disease

Organism: Rattus norvegicus
Source: Rat Genome Database disease ontology annotations
Evidence codes: IEP expression pattern; ISO sequence orthology

A viral infectious disease that results in infection located in upper respiratory tract or located in lower respiratory tract, has material basis in Human respiratory syncytial virus (Orthopneumovirus hominis), which is transmitted by droplet spread of nasal secretions from an infected person while coughing or sneezing, or transmitted by contaminated fomites. The infection has symptom runny nose, has symptom fever, has symptom cough, has symptom wheezing, and has symptom respiratory distress.

Genes annotated directly (64):
- Ace2 (angiotensin converting enzyme 2): severity, ISO PMID:26813885 | treatment, ISO PMID:26813885
- Aicda (activation-induced cytidine deaminase): treatment, ISO PMID:27721128
- Ccl1 (C-C motif chemokine ligand 1): ISO PMID:11134301
- Ccl11 (C-C motif chemokine ligand 11): ISO PMID:10955955
- Ccl17 (C-C motif chemokine ligand 17): ISO PMID:17641031
- Ccl5 (C-C motif chemokine ligand 5): ISO PMID:19124761
- Ccr5 (C-C motif chemokine receptor 5): ISO PMID:12964123; ISO PMID:18439876
- Cd1d1 (CD1d1 molecule): ameliorates, ISO PMID:32463330
- Cd274 (CD274 molecule): ISO PMID:25465101 | severity, ISO PMID:25465101
- Cd28 (Cd28 molecule): ISO PMID:18056387
- Cftr (CF transmembrane conductance regulator): ISO PMID:20015999
- Cx3cr1 (C-X3-C motif chemokine receptor 1): ISO PMID:16424189 | severity, ISO PMID:12941892
- Cxcl1 (C-X-C motif chemokine ligand 1): ISO PMID:20843364
- Cxcl10 (C-X-C motif chemokine ligand 10): ISO PMID:18624292
- Cxcl9 (C-X-C motif chemokine ligand 9): ISO PMID:15916706
- Cxcr3 (C-X-C motif chemokine receptor 3): ISO PMID:18624292
- Dnase1 (deoxyribonuclease 1): ISO from CTD PMID:28780505
- Icam1 (intercellular adhesion molecule 1): ISO from CTD PMID:17425601; ISO PMID:20209309
- Ifng (interferon gamma): ISO PMID:19352211; ISO from CTD PMID:21937650
- Il10 (interleukin 10): severity, ISO PMID:20209309
- Il13 (interleukin 13): ISO PMID:18250447
- Il17a (interleukin 17A): severity, ISO PMID:19738511
- Il18 (interleukin 18): ISO PMID:18043444; ISO PMID:20130064
- Il1rl1 (interleukin 1 receptor-like 1): ISO PMID:11283151
- Il27 (interleukin 27): ameliorates, ISO PMID:22301139
- Il2ra (interleukin 2 receptor subunit alpha): ISO PMID:20639494
- Il33 (interleukin 33): ISO PMID:26044350; ISO PMID:28771101
- Il5 (interleukin 5): severity, ISO PMID:25410867
- Il5ra (interleukin 5 receptor subunit alpha): ISO PMID:16734609
- Il6 (interleukin 6): ISO PMID:19352211 | severity, ISO PMID:20622030
- Il9 (interleukin 9): ISO PMID:19915054 | susceptibility, ISO PMID:20503287
- Irf1 (interferon regulatory factor 1): IEP PMID:20045913
- Marco (macrophage receptor with collagenous structure): severity, ISO PMID:32740454
- Mill1 (MHC I like leukocyte 1): ISO PMID:28925058
- Mir21 (microRNA 21): ameliorates, ISO PMID:27448447
- Mmp2 (matrix metallopeptidase 2): ISO PMID:17254480
- Mmp9 (matrix metallopeptidase 9): ISO PMID:17254480
- Muc5ac (mucin 5AC, oligomeric mucus/gel-forming): ISO PMID:15130904
- Mx1 (MX dynamin like GTPase 1): severity, ISO PMID:32740454
- Ngf (nerve growth factor): IEP PMID:19824047
- Ngfr (nerve growth factor receptor): IEP PMID:19824047
- Nos2 (nitric oxide synthase 2): treatment, IEP PMID:39606255
- Pdcd1 (programmed cell death 1): ISO PMID:25465101
- Pde12 (phosphodiesterase 12): ISO from CTD PMID:26055709
- Ripk3 (receptor-interacting serine-threonine kinase 3): ameliorates, ISO PMID:33303545
- Rsad2 (radical S-adenosyl methionine domain containing 2): ISO PMID:23018837 | treatment, ISO PMID:23018837
- RT1-M3-1 (RT1 class Ib, locus M3, gene 1): ISO PMID:10706505
- Sarm1 (sterile alpha and TIR motif containing 1): ISO from CTD PMID:24478430
- Scgb1a1 (secretoglobin family 1A member 1): ISO PMID:12847279
- Sftpa1 (surfactant protein A1): ISO PMID:10194154 | susceptibility, ISO PMID:19287351
- Sftpb (surfactant protein B): ISO PMID:10194154 | severity, ISO PMID:17498296
- Sftpc (surfactant protein C): ISO PMID:17121584; ISO PMID:19304906
- Sftpd (surfactant protein D): ISO PMID:10194154 | susceptibility, ISO PMID:19287351
- Tac1 (tachykinin, precursor 1): IEP PMID:10516226
- Tacr1 (tachykinin receptor 1): treatment, IEP PMID:10516226
- Ticam1 (TIR domain containing adaptor molecule 1): ISO from CTD PMID:24478430
- Tlr2 (toll-like receptor 2): ISO PMID:19019963
- Tlr3 (toll-like receptor 3): ISO PMID:16424225
- Tlr4 (toll-like receptor 4): ISO PMID:17709532; ISO PMID:19019963 | susceptibility, ISO PMID:17264400
- Tlr6 (toll-like receptor 6): ISO PMID:19019963
- Tlr7 (toll-like receptor 7): ISO PMID:19386802
- Tlr8 (toll-like receptor 8): ISO PMID:19386802 | severity, ISO PMID:32740454
- Tnf (tumor necrosis factor): ISO PMID:15791294
- Tslp (thymic stromal lymphopoietin): ISO PMID:27156176; ISO PMID:28471975 | sexual dimorphism, ISO PMID:31076663

Shown not to apply (1):
- Tlr4 : no association, ISO PMID:17449325

Further genes annotated to more specific terms (1):
Gc

Identifier: DOID:1273
Synonyms: respiratory syncytial virus; respiratory syncytial virus infection; RSV; RSV infection; RSV infectious disease
Parent terms: is a Pneumovirus Infections; is a Respiratory Tract Infections; is a viral infectious disease
Child terms with annotated genes: Respiratory syncytial virus bronchiolitis (1)
